# Arteriolosclerosis

Organism: Homo sapiens
Source: DisGeNET, all sources
Class: Disease or Syndrome

Score below 0.1, mostly text-mined (13):
APOE, ABCC9, TARDBP, ACTB, AIF1, GFAP, LPA, MAP2, MPV17, SYP, TSHZ1, TREX1, JAZF1

UMLS: C0878486
